# UTP and CTP de novo biosynthesis

Organism: Homo sapiens
Source: Biocyc, Enrichment Map gene sets

Genes (11):
- CMPK1 (cytidine/uridine monophosphate kinase 1)
- CMPK2 (cytidine/uridine monophosphate kinase 2)
- CTPS1 (CTP synthase 1)
- CTPS2 (CTP synthase 2)
- NME1 (NME/NM23 nucleoside diphosphate kinase 1)
- NME2 (NME/NM23 nucleoside diphosphate kinase 2)
- NME3 (NME/NM23 nucleoside diphosphate kinase 3)
- NME4 (NME/NM23 nucleoside diphosphate kinase 4)
- NME5 (NME/NM23 family member 5)
- NME6 (NME/NM23 nucleoside diphosphate kinase 6)
- NME7 (NME/NM23 family member 7)

Identifier: PWY-7176
